positive regulation of growth (GO:0045927)
Caenorhabditis elegans, WormEnrichr library GO Biological Process AutoRIF Predicted zscore

Set type: genes predicted for the term from their co-expression with genes already linked to it

Genes (200):
ace-2, aex-3, afd-1, akap-1, ama-1, apa-2, attf-3, B0511.12, B0546.3, bltp-2, C33E10.4, C34F6.10, C36B1.9, camt-1, cbp-1, cdh-1, ced-1, chd-7, cls-3, cmtr-1, cnt-2, cst-2, daf-1, daf-2, daf-4,
daf-5, daf-8, dep-1, dgk-1, dgk-3, dgk-4, din-1, dip-2, dnbp-1, dpy-21, dys-1, egl-10, egl-19, egl-27, egl-4, egl-8, epg-5, F07C6.4, F25B4.3, F26F12.3, F28C1.3, F39C12.1, F46H5.4, F54B3.1, F59E12.6,
fhip-1, fln-2, fmil-1, fnip-2, frl-1, frm-1, frm-7, gap-1, gbb-1, gck-4, gei-8, gfrl-1, grk-2, hda-4, hecd-1, hgap-2, hif-1, hmr-1, hpo-11, htt-1, jac-1, K10C3.4, kpc-1, larp-1, let-526,
let-711, let-765, lin-14, lin-17, lin-59, lit-1, lrk-1, lrp-2, lst-6, M02E1.1, madd-2, magi-1, mca-3, mdt-15, mef-2, mgl-2, mig-38, miz-1, mml-1, mnk-1, mpz-1, mrck-1, mtm-10, mtm-3, mtm-5,
myrf-2, nhl-2, nhl-3, nhr-119, nhr-88, nlr-1, nrx-1, nsy-1, nurf-1, olrn-1, pac-1, pad-1, par-1, pde-2, pek-1, pezo-1, phka-1, phkb-1, piki-1, pis-1, plc-1, pld-1, plx-1, plx-2, pmr-1,
pqn-41, pqn-80, pqn-87, ptp-3, R04E5.8, rabx-5, rbc-1, rbc-2, rhgf-3, rig-4, rpi-2, rpm-1, sax-7, scpr-1, sdc-3, sea-2, sel-2, set-16, slo-1, sma-9, snf-6, snx-13, spc-1, ssl-1, sup-37,
T04C9.1, T24B8.7, T28B11.1, tat-5, tbc-14, ten-1, tftc-1, toe-4, tol-1, trpp-9, trr-1, ttc-7, tub-2, twk-2, unc-103, unc-13, unc-16, unc-2, unc-26, unc-31, unc-33, unc-34, unc-40, unc-44, unc-53,
unc-68, unc-70, unc-73, vab-1, vab-10, vps-11, vps-50, wdfy-3, wnk-1, Y32H12A.8, Y39G10AR.11, Y43F8C.3, Y50D7A.8, Y54G2A.26, Y57G11C.18, Y60A3A.11, Y64G10A.7, Y71G10AR.4, Y75B8A.13, Y75B8A.19, Y79H2A.3, Y92H12A.5, zfh-2, zfp-1, zoo-1
